Microspherophakia
Homo sapiens, DisGeNET, all sources

UMLS: C1562061
Class: Disease or Syndrome

Score 0.3 or more (1):
- LTBP2 (latent transforming growth factor beta binding protein 2)

Score 0.1 to 0.3 (2):
- ADAMTS10 (ADAM metallopeptidase with thrombospondin type 1 motif 10)
- FBN1 (fibrillin 1)

Score below 0.1, mostly text-mined (6):
LTBP3, MSMB, MST1, WFS1, TMPRSS13, LMLN
